Organism: Homo sapiens
Source: DSigDB
Evidence: text mining of abstracts

Genes named with it (1):
- CYP2C8 (cytochrome P450 family 2 subfamily C member 8): PMID 22946548, 21946300, 21946300, 21187827, 21187827

Compound: 2-Aminophenol
